PMC5056247 F1
Homo sapiens, Enrichr library PFOCR Pathways 2023

Study: PMC5056247
Set type: genes read from a pathway figure of a published paper
Resource: https://pfocr.wikipathways.org/

Genes (9):
- TSC1 (TSC complex subunit 1)
- TSC2 (TSC complex subunit 2)
- PTEN (phosphatase and tensin homolog)
- ELK1 (ETS transcription factor ELK1)
- GRB2 (growth factor receptor bound protein 2)
- BAD (BCL2 associated agonist of cell death)
- MDM2 (MDM2 proto-oncogene)
- RHEB (Ras homolog, mTORC1 binding)
- PDK1 (pyruvate dehydrogenase kinase 1)
